Organism: Drosophila melanogaster
Source: Alliance of Genome Resources curated wild-type expression

Genes expressed here (72):
- Agps (Alkylglycerone phosphate synthase): (embryonic stage 15, RNA in situ); (embryonic stage 16, RNA in situ); 2 more
- ase (asense): (embryonic stage 13, RNA in situ); (embryonic stage 14, RNA in situ); 2 more
- asf1 (anti-silencing factor 1): (embryonic stage 15, RNA in situ); (embryonic stage 16, RNA in situ); 2 more
- asp (abnormal spindle): (embryonic stage 13, RNA in situ); (embryonic stage 16, RNA in situ); 2 more
- btd (buttonhead): (embryonic stage 13, RNA in situ); (embryonic stage 16, RNA in situ); 2 more
- Bub3 (Bub3): (embryonic stage 14, RNA in situ); (embryonic stage 15, RNA in situ); 2 more
- CASK (CASK): (embryonic stage 11, RNA in situ); (embryonic stage 12, RNA in situ)
- Cdk1 (Cyclin-dependent kinase 1): (embryonic stage 15, RNA in situ); (embryonic stage 16, RNA in situ); 2 more
- CG10702 (uncharacterized protein): (embryonic stage 16, RNA in situ); (embryonic stage 14, RNA in situ); 2 more
- CG11164 (uncharacterized protein): (embryonic stage 16, RNA in situ); (embryonic stage 14, RNA in situ); 2 more
- CG11426 (uncharacterized protein): (embryonic stage 15, RNA in situ); (embryonic stage 13, RNA in situ); 2 more
- CG11670 (uncharacterized protein): (embryonic stage 15, RNA in situ); (embryonic stage 13, RNA in situ); 2 more
- CG11902 (uncharacterized protein): (embryonic stage 16, RNA in situ); (embryonic stage 14, RNA in situ); 2 more
- CG12702 (uncharacterized protein): (embryonic stage 16, RNA in situ); (embryonic stage 15, RNA in situ); 2 more
- CG13912 (uncharacterized protein): (embryonic stage 15, RNA in situ); (embryonic stage 14, RNA in situ); 2 more
- CG14042 (uncharacterized protein): (embryonic stage 13, RNA in situ); (embryonic stage 16, RNA in situ); 2 more
- CG3168 (uncharacterized protein): (embryonic stage 15, RNA in situ); (embryonic stage 13, RNA in situ); 2 more
- CG4829 (uncharacterized protein): (embryonic stage 13, RNA in situ); (embryonic stage 15, RNA in situ); 2 more
- CG4854 (uncharacterized protein): (embryonic stage 16, RNA in situ); (embryonic stage 14, RNA in situ); 2 more
- CG6126 (uncharacterized protein): (embryonic stage 16, RNA in situ); (embryonic stage 15, RNA in situ); 2 more
- CG6693 (uncharacterized protein): (embryonic stage 14, RNA in situ); (embryonic stage 16, RNA in situ); 2 more
- CG8142 (uncharacterized protein): (embryonic stage 15, RNA in situ); (embryonic stage 16, RNA in situ); 2 more
- CG9135 (uncharacterized protein): (embryonic stage 14, RNA in situ); (embryonic stage 15, RNA in situ); 2 more
- CycB3 (Cyclin B3): (embryonic stage 14, RNA in situ); (embryonic stage 16, RNA in situ); 2 more
- CycE (Cyclin E): (embryonic stage 11, RNA in situ); (embryonic stage 13, RNA in situ); 4 more
- dnk (deoxyribonucleoside kinase): (embryonic stage 16, RNA in situ); (embryonic stage 13, RNA in situ); 2 more
- dUTPase (Deoxyuridine triphosphatase): (embryonic stage 13, RNA in situ); (embryonic stage 16, RNA in situ); 2 more
- E2f1 (E2F transcription factor 1): (embryonic stage 12, RNA in situ); (embryonic stage 11, RNA in situ)
- fzy (fizzy): (embryonic stage 11, RNA in situ); (embryonic stage 14, RNA in situ); 4 more
- Galphai (G protein alpha subunit i): (embryonic stage 15, RNA in situ); (embryonic stage 13, RNA in situ); 2 more
- gb (genderblind): (embryonic stage 13, RNA in situ); (embryonic stage 14, RNA in situ); 2 more
- geminin (geminin): (embryonic stage 15, RNA in situ); (embryonic stage 16, RNA in situ); 2 more
- Hsp27 (Heat shock protein 27): (embryonic stage 15, RNA in situ); (embryonic stage 14, RNA in situ); 2 more
- Ibf2 (Insulator binding factor 2): (embryonic stage 15, RNA in situ); (embryonic stage 16, RNA in situ); 2 more
- insv (insensitive): (embryonic stage 15, RNA in situ); (embryonic stage 16, RNA in situ); 2 more
- Ipo9 (Importin 9): (embryonic stage 13, RNA in situ); (embryonic stage 15, RNA in situ); 2 more
- Klp61F (Kinesin-like protein at 61F): (embryonic stage 14, RNA in situ); (embryonic stage 13, RNA in situ); 2 more
- Klp67A (Kinesin-like protein at 67A): (embryonic stage 13, RNA in situ); (embryonic stage 15, RNA in situ); 2 more
- klu (klumpfuss): (embryonic stage 15, RNA in situ); (embryonic stage 13, RNA in situ); 2 more
- M1BP (Motif 1 Binding Protein): (embryonic stage 13, RNA in situ); (embryonic stage 14, RNA in situ); 2 more
- mars (mars): (embryonic stage 13, RNA in situ); (embryonic stage 15, RNA in situ); 2 more
- Mcm5 (Minichromosome maintenance 5): (embryonic stage 14, RNA in situ); (embryonic stage 15, RNA in situ); 2 more
- Mdr65 (Multi drug resistance 65): (embryonic stage 13, RNA in situ); (embryonic stage 16, RNA in situ); 2 more
- Mes2 (Mesoderm-expressed 2): (embryonic stage 14, RNA in situ); (embryonic stage 13, RNA in situ); 2 more
- mira (miranda): (embryonic stage 16, RNA in situ); (embryonic stage 14, RNA in situ); 4 more
- moody (moody): (embryonic stage 13, RNA in situ); (embryonic stage 16, RNA in situ); 2 more
- ncd (non-claret disjunctional): (embryonic stage 13, RNA in situ); (embryonic stage 15, RNA in situ); 2 more
- neur (neuralized): (embryonic stage 14, RNA in situ); (embryonic stage 13, RNA in situ); 2 more
- nrv2 (nervana 2): (embryonic stage 13, RNA in situ); (embryonic stage 16, RNA in situ); 2 more
- Orc2 (Origin recognition complex subunit 2): (embryonic stage 14, RNA in situ); (embryonic stage 16, RNA in situ); 2 more
- Orc5 (Origin recognition complex subunit 5): (embryonic stage 16, RNA in situ); (embryonic stage 15, RNA in situ); 2 more
- pav (pavarotti): (embryonic stage 15, RNA in situ); (embryonic stage 16, RNA in situ); 2 more
- PCNA (Proliferating cell nuclear antigen): (embryonic stage 16, RNA in situ); (embryonic stage 15, RNA in situ); 2 more
- pita (pita): (embryonic stage 14, RNA in situ); (embryonic stage 16, RNA in situ); 2 more
- PolD1 (DNA polymerase delta subunit 1): (embryonic stage 16, RNA in situ); (embryonic stage 13, RNA in situ); 2 more
- prc (pericardin): (embryonic stage 16, RNA in situ); (embryonic stage 15, RNA in situ); 2 more
- pros (prospero): (embryonic stage 14, RNA in situ); (embryonic stage 13, RNA in situ); 2 more
- Ran (Ran): (embryonic stage 15, RNA in situ); (embryonic stage 14, RNA in situ); 2 more
- RanGAP (Ran GTPase activating protein): (embryonic stage 16, RNA in situ); (embryonic stage 15, RNA in situ); 2 more
- Rcc1 (Regulator of chromosome condensation 1): (embryonic stage 13, RNA in situ); (embryonic stage 15, RNA in situ); 2 more
- repo (reversed polarity): (embryonic stage 15, RNA in situ); (embryonic stage 13, RNA in situ); 2 more
- RhoGEF4 (Rho guanine nucleotide exchange factor 4): (embryonic stage 13, RNA in situ); (embryonic stage 14, RNA in situ); 4 more
- RnrL (Ribonucleoside diphosphate reductase large subunit): (embryonic stage 14, RNA in situ); (embryonic stage 13, RNA in situ); 2 more
- RnrS (Ribonucleoside diphosphate reductase small subunit): (embryonic stage 14, RNA in situ); (embryonic stage 16, RNA in situ); 2 more
- Rrp1 (Recombination repair protein 1): (embryonic stage 14, RNA in situ); (embryonic stage 15, RNA in situ); 2 more
- scra (scraps): (embryonic stage 14, RNA in situ); (embryonic stage 16, RNA in situ); 4 more
- Slbp (Stem-loop binding protein): (embryonic stage 16, RNA in situ); (embryonic stage 11, RNA in situ); 4 more
- SMC2 (Structural maintenance of chromosomes 2): (embryonic stage 14, RNA in situ); (embryonic stage 15, RNA in situ); 2 more
- SP555 (SP555): (embryonic stage 13, RNA in situ); (embryonic stage 16, RNA in situ); 2 more
- timeout (timeout): (embryonic stage 15, RNA in situ); (embryonic stage 14, RNA in situ); 2 more
- WRNexo (WRN exonuclease): (embryonic stage 16, RNA in situ); (embryonic stage 15, RNA in situ); 2 more
- zyd (zydeco): (embryonic stage 16, RNA in situ); (embryonic stage 15, RNA in situ); 2 more

Structure: embryonic central brain surface glial cell
Surface glial cell of the embryonic central brain.
Identifier: FBbt:00005664
Synonyms: embryonic central brain surface glia
Parent terms: is a CNS surface glial cell; is a embryonic central brain glial cell
